GO term: fatty acid synthase activity
Species: Dictyostelium discoideum
Database: Gene Ontology annotations
Description: Catalysis of the reaction: acetyl-CoA + n malonyl-CoA + 2n NADPH + 2n H+ = long-chain fatty acid + n+1 CoA + n CO2 + 2n NADP+.
Identifier: GO:0004312
Synonyms: fatty-acid synthase activity
Parent terms: is a acyltransferase activity, transferring groups other than amino-acyl groups
Aspect: molecular function
Evidence codes: IBA biological aspect of ancestor; IEA electronic annotation; IMP mutant phenotype

Genes annotated directly (4):
- pks16 (beta-ketoacyl synthase family protein): enables, IBA
- stlA (beta-ketoacyl synthase family protein): enables, IBA
- pks17 (beta-ketoacyl synthase family protein): enables, IMP PMID:24521843; IBA
- DDB_G0270558 (hypothetical protein): enables, IEA
